FOXP3 (forkhead box P3) (part 2 of 2)
Homo sapiens, TFLink, small- and large-scale evidence

Targets, continued:
MRPL13, MRPL15, MRPL16, MRPL17, MRPL2, MRPL20, MRPL21, MRPL27, MRPL3, MRPL32, MRPL35, MRPL36, MRPL39, MRPL40, MRPL44, MRPL47, MRPL48, MRPL58, MRPS14, MRPS15, MRPS16, MRPS18A, MRPS18B, MRPS18C, MRPS21,
MRPS23, MRPS27, MRPS28, MRPS31, MRPS33, MRPS34, MRPS5, MRTFA, MSANTD2, MSGN1, MSH2, MSH3, MSI2, MSL2, MSL3, MSRA, MSRB2, MSS51, MST1, MST1L, MTA2, MTA3, MTAP, MTBP, MTCL1,
MTCL3, MTDH, MTERF3, MTERF4, MTF2, MTFP1, MTG1, MTHFD2, MTHFD2L, MTHFS, MTIF2, MTIF3, MTMR10, MTMR14, MTMR3, MTMR6, MTMR9, MTO1, MTR, MTREX, MTRF1, MTRR, MTSS1, MTURN, MTUS1,
MTX3, MUC15, MUC4, MUCL1, MUS81, MUTYH, MVB12B, MXD1, MXD4, MXI1, MYADM, MYB, MYBBP1A, MYBL1, MYC, MYCBP2, MYH9, MYL12A, MYL12B, MYL6B, MYLIP, MYNN, MYO18B, MYO1D, MYO1E,
MYO1G, MYO3B, MYO5A, MYO5C, MYOM1, MYOM2, MZT2A, MZT2B, N4BP1, N4BP2, N4BP2L2, NAA20, NAA25, NAA30, NAA35, NAA38, NAA80, NAALADL1, NAB1, NAB2, NABP1, NACA, NADK2, NAF1, NAIF1,
NALCN, NALF1, NAMPT, NAP1L4, NAPA, NAPB, NAPEPLD, NARF, NARS1, NARS2, NBAS, NBDY, NBN, NBPF1, NBPF11, NBPF12, NBPF14, NBPF15, NBPF26, NBPF9, NBR1, NCALD, NCAM1, NCAM2, NCAN,
NCAPD3, NCBP3, NCF2, NCF4, NCK1, NCK2, NCKAP1, NCMAP, NCOA1, NCOA2, NCOA3, NCOA4, NCOA5, NCOA7, NDC80, NDE1, NDEL1, NDFIP1, NDFIP2, NDNF, NDRG1, NDST4, NDUFA11, NDUFA12, NDUFA5,
NDUFA7, NDUFAB1, NDUFAF1, NDUFAF4, NDUFAF5, NDUFAF6, NDUFAF8, NDUFB11, NDUFB2, NDUFB3, NDUFB5, NDUFB6, NDUFB8, NDUFB9, NDUFC1, NDUFC2, NDUFC2-KCTD14, NDUFS1, NDUFS2, NDUFS3, NDUFS6, NDUFS7, NDUFS8, NDUFV2, NEB,
NECAP2, NECTIN3, NEDD4L, NEDD9, NEGR1, NEK1, NEK4, NEK7, NEK8, NELFB, NELL2, NEMF, NEMP1, NEO1, NET1, NETO1, NEU3, NEURL3, NF1, NF2, NFAT5, NFATC1, NFATC2, NFATC3, NFE2L1,
NFE2L2, NFE2L3, NFIA, NFIL3, NFKB1, NFKBIA, NFKBIB, NFKBIE, NFKBIL1, NFKBIZ, NFRKB, NFS1, NFU1, NFYC, NHEJ1, NHLRC1, NHLRC2, NHLRC3, NHSL1, NIBAN1, NIBAN3, NID1, NID2, NIF3L1, NINJ2,
NIP7, NIPAL4, NIPBL, NKAP, NKAPD1, NKD1, NKIRAS1, NKIRAS2, NKX2-4, NLE1, NLGN1, NLK, NLN, NLRC3, NLRC4, NLRC5, NLRP1, NME1, NME2, NME7, NMI, NMNAT1, NMRAL1, NMT2, NMUR2,
NOA1, NOAZFP, NOC3L, NOC4L, NOCT, NOD1, NOD2, NOL10, NOL3, NOL4L, NOL8, NOP10, NOP14, NOP16, NOP2, NOP58, NOS1AP, NOSIP, NOTCH2, NOTCH2NLA, NOX3, NOXA1, NOXO1, NPAS3, NPAS4,
NPAT, NPC1, NPEPPS, NPFF, NPL, NPLOC4, NPNT, NR1D1, NR1D2, NR1H2, NR1H3, NR2C2AP, NR3C1, NR3C2, NR4A2, NR4A3, NR5A2, NRBF2, NRDC, NREP, NRF1, NRG1, NRG3, NRIP1, NRL,
NRM, NRP1, NRROS, NRXN3, NSA2, NSD2, NSD3, NSF, NSFL1C, NSL1, NSMAF, NSMCE1, NSMCE2, NSMCE3, NSUN4, NSUN5, NSUN6, NT5C2, NT5E, NTAN1, NTMT2, NTRK2, NUAK2, NUB1, NUBP2,
NUCB1, NUCB2, NUDCD1, NUDCD3, NUDT16, NUDT3, NUDT5, NUDT6, NUF2, NUGGC, NUP107, NUP133, NUP153, NUP160, NUP205, NUP210L, NUP37, NUP43, NUP54, NUSAP1, NUTM1, NVL, NXPE3, NXT2, NYAP2,
OAF, OAS1, OAS2, OASL, OAT, OAZ1, OBI1, OBSCN, ODAD2, ODAD4, ODC1, ODF1, ODF2L, OGA, OGT, OIP5, OLFM2, OLIG3, OLR1, OMA1, OMG, OPA1, OPRL1, OPRM1, OPTN,
OR2A4, OR2B2, OR2T29, OR2T3, OR2T34, OR2T5, OR4A5, OR4D1, OR4D2, OR56B1, OR5B21, OR5M11, OR6X1, ORC1, ORC2, ORC4, ORC5, ORMDL1, OS9, OSBPL10, OSBPL1A, OSBPL2, OSBPL3, OSBPL6, OSBPL7,
OSBPL8, OSBPL9, OSGEPL1, OSGIN2, OSR2, OSTC, OSTF1, OTUB2, OTUD1, OTUD4, OTUD5, OTUD7B, OTULIN, OTULINL, OXCT1, OXNAD1, OXR1, P2RX4, P2RX7, P2RY11, P2RY14, P4HA3, PA2G4, PAAF1, PABPC1,
PABPC1L, PABPC4, PACC1, PACS1, PAFAH2, PAG1, PAIP1, PAIP2, PAIP2B, PAK1, PAK2, PAK5, PALB2, PALD1, PALLD, PALM2AKAP2, PAN3, PANK2, PANK3, PANX1, PAPSS1, PAQR8, PARD3, PARD3B, PARL,
PARN, PARP1, PARP12, PARP14, PARP16, PARP4, PARP6, PARP8, PARPBP, PARVA, PASK, PATL2, PAWR, PAX8, PAXBP1, PBLD, PBOV1, PBX3, PCBD2, PCBP2, PCCA, PCDH15, PCDH17, PCDH9, PCED1B,
PCF11, PCGF3, PCGF5, PCID2, PCK2, PCLAF, PCLO, PCM1, PCMT1, PCMTD1, PCMTD2, PCNP, PCNX1, PCNX2, PCNX3, PCNX4, PCSK5, PCSK6, PCTP, PCYOX1, PCYT1A, PDCD10, PDCD1LG2, PDCD2, PDCD4,
PDCD5, PDCD6, PDCD6IP, PDE11A, PDE1A, PDE1B, PDE3B, PDE4B, PDE4D, PDE4DIP, PDE6D, PDE6H, PDE7A, PDE7B, PDE8B, PDGFD, PDGFRA, PDHX, PDIA4, PDIK1L, PDK1, PDK2, PDLIM1, PDLIM5, PDP1,
PDS5B, PDSS1, PDXDC1, PDZK1, PEAK1, PECR, PELI1, PELI2, PELP1, PEMT, PER1, PERP, PET100, PEX1, PEX13, PEX14, PEX19, PEX2, PEX26, PEX3, PEX39, PEX7, PFAS, PFDN1, PFDN6,
PFKFB2, PFKM, PFN1, PGAM5, PGAP1, PGBD2, PGD, PGGHG, PGK1, PGM5, PGRMC2, PGS1, PHACTR2, PHACTR3, PHAF1, PHB1, PHB2, PHC1, PHC3, PHF1, PHF11, PHF12, PHF19, PHF20L1, PHF21A,
PHF23, PHF3, PHF5A, PHF6, PHF8, PHIP, PHKA1, PHLDA1, PHLDB2, PHLPP1, PHTF1, PHTF2, PHYH, PHYHD1, PI4K2B, PI4KB, PIBF1, PICALM, PIERCE2, PIGB, PIGBOS1, PIGC, PIGH, PIGL, PIGR,
PIGU, PIGV, PIH1D1, PIH1D2, PIK3AP1, PIK3C2A, PIK3C2B, PIK3C3, PIK3CA, PIK3CB, PIK3CG, PIK3IP1, PIK3R1, PIK3R4, PIK3R5, PIKFYVE, PIM1, PIM2, PIMREG, PIP4K2A, PIP4K2C, PIP4P1, PIP5K1B, PIR, PITPNB,
PITPNC1, PITPNM2, PJA1, PJA2, PKHD1, PKIA, PKIB, PKM, PKN2, PLA1A, PLA2G15, PLA2G4A, PLA2G4E, PLAA, PLAC8, PLAGL1, PLAT, PLB1, PLCB1, PLCD1, PLCD3, PLCE1, PLCG1, PLCG2, PLCH1,
PLCL1, PLCL2, PLCXD2, PLD1, PLD2, PLEC, PLEK, PLEKHA6, PLEKHA8, PLEKHB1, PLEKHF1, PLEKHG1, PLEKHG2, PLEKHG3, PLEKHH2, PLEKHH3, PLEKHM3, PLEKHO1, PLEKHS1, PLGLB1, PLGRKT, PLK3, PLN, PLPBP, PLPP6,
PLPPR5, PLS1, PLSCR1, PLVAP, PLXNA2, PLXNA4, PLXNC1, PM20D2, PMAIP1, PMCH, PMEL, PML, PNISR, PNKD, PNKP, PNMA1, PNN, PNO1, PNP, PNPLA1, PNPLA6, PNPLA8, PNPT1, PNRC1, PNRC2,
POC1A, POC1B, POC5, POFUT2, POGZ, POLD3, POLDIP2, POLE, POLE3, POLG, POLG2, POLI, POLK, POLN, POLQ, POLR1A, POLR1C, POLR1F, POLR1G, POLR2A, POLR2B, POLR2C, POLR2D, POLR2G, POLR2I,
POLR3A, POLR3B, POLR3C, POLR3D, POLR3E, POLR3G, POLR3GL, POLRMT, POM121, POMP, POMT2, POR, POSTN, POU2F1, POU2F2, PPA2, PPAN, PPARD, PPARG, PPFIA1, PPFIBP1, PPHLN1, PPIB, PPID, PPIG,
PPIH, PPIL3, PPIL4, PPIL6, PPIP5K2, PPM1A, PPM1B, PPM1D, PPM1L, PPM1M, PPME1, PPOX, PPP1CA, PPP1CC, PPP1R10, PPP1R11, PPP1R12A, PPP1R12B, PPP1R13L, PPP1R16B, PPP1R18, PPP1R1C, PPP1R2, PPP1R21, PPP1R35,
PPP1R3B, PPP1R3F, PPP2R2A, PPP2R3C, PPP2R5A, PPP2R5B, PPP2R5C, PPP2R5E, PPP3CA, PPP3CB, PPP3CC, PPP3R1, PPP4R1, PPP4R2, PPP4R3A, PPP4R3B, PPP5C, PPP5D1P, PPP6C, PPP6R1, PPRC1, PPT1, PPTC7, PPWD1, PQBP1,
PRAG1, PRCD, PRCP, PRDM1, PRDM10, PRDM11, PRDM12, PRDM2, PRDM8, PRDX1, PREPL, PREX1, PRF1, PRH1, PRIMPOL, PRKAB1, PRKAB2, PRKACB, PRKAG2, PRKAR1A, PRKAR2B, PRKCA, PRKCB, PRKCE, PRKCH,
PRKCQ, PRKD1, PRKDC, PRKG1, PRKN, PRKRA, PRKRIP1, PRKX, PRLHR, PRMT3, PROB1, PROM1, PRORP, PROSER1, PRP4K, PRPF18, PRPF3, PRPF38A, PRPF38B, PRPF39, PRPF40A, PRPF8, PRR11, PRR20A, PRR20B,
PRR20C, PRR20D, PRR20E, PRR29, PRR3, PRR4, PRR5, PRR5L, PRRC2B, PRRC2C, PRRG2, PRRT1, PRSS1, PRSS2, PRSS23, PRSS27, PRSS3, PRSS35, PRSS53, PRTFDC1, PRTG, PRUNE1, PRUNE2, PSAT1, PSCA,
PSD4, PSEN1, PSEN2, PSIP1, PSMA1, PSMA2, PSMA8, PSMB1, PSMB2, PSMB5, PSMB6, PSMB8, PSMB9, PSMC2, PSMC3, PSMD1, PSMD13, PSMD14, PSMD3, PSMD4, PSMD5, PSMD7, PSME4, PSMF1, PSMG2,
PSMG3, PSTPIP1, PTAFR, PTAR1, PTBP1, PTBP3, PTCD1, PTCD3, PTCH1, PTCH2, PTDSS1, PTEN, PTGDR, PTGER2, PTGER3, PTGER4, PTGES2, PTGES3, PTGIS, PTH1R, PTK2, PTK2B, PTMA, PTOV1, PTP4A1,
PTP4A2, PTPN1, PTPN13, PTPN14, PTPN18, PTPN2, PTPN21, PTPN22, PTPN4, PTPRA, PTPRB, PTPRC, PTPRD, PTPRE, PTPRJ, PTPRK, PTPRO, PTPRR, PUDP, PUM1, PUM2, PUM3, PURA, PURB, PURG,
PUS10, PWP2, PWWP2A, PXK, PXMP2, PXN, PXT1, PYGM, PYHIN1, PYM1, PYURF, QKI, QNG1, QPCT, QPRT, QRICH1, QRICH2, QRSL1, QSER1, QSOX1, QSOX2, QTGAL, QTMAN, R3HCC1, R3HDM1,
RAB11A, RAB11B, RAB11FIP1, RAB11FIP2, RAB12, RAB14, RAB15, RAB18, RAB27A, RAB29, RAB2A, RAB2B, RAB30, RAB31, RAB33A, RAB35, RAB3GAP1, RAB3GAP2, RAB43, RAB4A, RAB4B, RAB5A, RAB5B, RAB5IF, RAB6A,
RAB7A, RAB8A, RAB8B, RABGAP1L, RABGGTA, RAC3, RAD1, RAD18, RAD21, RAD23B, RAD50, RAD51B, RAD51D, RADX, RAET1E, RAF1, RAG1, RALBP1, RALGAPA1, RALGAPA2, RALGPS1, RALGPS2, RALYL, RANBP1, RANBP2,
RANBP3L, RANBP9, RANGAP1, RAP1A, RAP1B, RAP1GAP2, RAP1GDS1, RAP2A, RAP2B, RAPGEF1, RAPGEF2, RAPGEF4, RAPGEF5, RAPGEF6, RARA, RARG, RASA1, RASA2, RASA3, RASAL2, RASAL3, RASEF, RASGEF1B, RASGRF2, RASGRP1,
RASGRP2, RASGRP3, RASGRP4, RASSF1, RASSF2, RASSF3, RASSF5, RASSF6, RB1, RBBP4, RBBP5, RBBP9, RBFA, RBFOX1, RBKS, RBL1, RBL2, RBM10, RBM12, RBM15, RBM17, RBM20, RBM22, RBM23, RBM25,
RBM26, RBM27, RBM33, RBM39, RBM45, RBM47, RBM48, RBM6, RBMS1, RBMS2, RBMS3, RBMX, RBPMS, RBSN, RC3H1, RCAN3, RCBTB1, RCBTB2, RCC1, RCC2, RCHY1, RCL1, RCN3, RCOR3, RCSD1,
RDH10, RDH12, REDIC1, REEP3, REEP5, REL, RELL1, RELL2, RELT, REM2, REPS1, RER1, RERE, RESF1, RET, RETREG2, RETREG3, REV3L, REXO2, REXO4, RFC1, RFC2, RFC3, RFFL, RFK,
RFT1, RFTN1, RFWD3, RFX2, RFX3, RFX5, RFX7, RFXANK, RGCC, RGL1, RGL2, RGL4, RGMB, RGPD1, RGPD2, RGPD3, RGPD4, RGPD5, RGPD8, RGR, RGS1, RGS10, RGS14, RGS16, RGS19,
RGS2, RGS3, RGS5, RGS6, RGS9, RHBDD1, RHBDD3, RHBDF2, RHBDL3, RHCE, RHD, RHOBTB1, RHOBTB3, RHOF, RHOG, RHOH, RHOQ, RHOT2, RIC1, RIC8A, RIC8B, RICTOR, RIF1, RILP, RIMS2,
RIN3, RINL, RINT1, RIOK1, RIOK2, RIOK3, RIOX2, RIPOR1, RIPOR2, RIT1, RLF, RLIM, RLN1, RMC1, RMI1, RMI2, RMND1, RMND5A, RMP64, RNASE1, RNASE4, RNASE6, RNASEH2B, RNASEL, RNASET2,
RND1, RNF111, RNF113A, RNF115, RNF121, RNF122, RNF123, RNF125, RNF126, RNF138, RNF139, RNF14, RNF141, RNF144A, RNF145, RNF146, RNF149, RNF157, RNF166, RNF167, RNF168, RNF175, RNF19A, RNF19B, RNF2,
RNF214, RNF216, RNF217, RNF222, RNF24, RNF25, RNF38, RNF4, RNF40, RNF43, RNF44, RNF6, RNF7, RNF8, RNFT2, RNGTT, RNLS, RNPC3, RNPEPL1, RNPS1, RO60, ROBO1, ROBO2, ROCK1, ROGDI,
ROM1, RORA, ROS1, RPA1, RPA3, RPAP2, RPAP3, RPGR, RPGRIP1, RPH3A, RPL10A, RPL12, RPL15, RPL17, RPL17-C18orf32, RPL18, RPL22, RPL23A, RPL26, RPL27, RPL27A, RPL29, RPL32, RPL35, RPL35A,
RPL36AL, RPL37, RPL38, RPL39, RPL4, RPL41, RPL7, RPL7L1, RPP14, RPP21, RPP38, RPRD2, RPS12, RPS14, RPS16, RPS17, RPS18, RPS19, RPS19BP1, RPS20, RPS24, RPS25, RPS26, RPS27L, RPS28,
RPS3A, RPS4Y1, RPS6KA2, RPS6KA3, RPS6KA5, RPS7, RPS8, RPSA, RPTOR, RRAGA, RRAGB, RRAGC, RRAGD, RRAS2, RRM2, RRM2B, RRP15, RRP8, RRS1, RSAD1, RSAD2, RSBN1, RSF1, RSL24D1, RSPH3,
RSPO2, RSRC1, RSRP1, RTEL1, RTKN2, RTN4, RTN4IP1, RTP4, RTRAF, RTTN, RUBCN, RUBCNL, RUFY2, RUFY3, RUNX1, RUNX1T1, RUNX2, RUNX3, RUVBL1, RUVBL2, RWDD1, RXFP2, RXRB, RXYLT1, RYBP,
RYK, RYR1, S100A11, S100A3, S100A4, S100A5, S100A6, S100P, S100PBP, S1PR1, S1PR4, SACM1L, SACS, SAE1, SALL3, SAMD13, SAMD14, SAMD15, SAMD3, SAMD4A, SAMD4B, SAMHD1, SAMSN1, SAP30, SAP30L,
SAR1B, SARAF, SASH1, SASS6, SATB1, SATB2, SAXO1, SAXO6, SAYSD1, SBF2, SC5D, SCAF11, SCAF8, SCAI, SCAMP1, SCAMP2, SCAND1, SCD, SCFD2, SCG3, SCGB1A1, SCML4, SCNM1, SCO1, SCOC,
SCP2, SCPEP1, SCRG1, SCRN2, SCRN3, SCYL3, SDCBP, SDCCAG8, SDE2, SDHAF3, SDHB, SDK1, SDR39U1, SEC11A, SEC11C, SEC13, SEC14L1, SEC14L2, SEC16B, SEC22A, SEC22B, SEC22C, SEC23B, SEC24A, SEC24C,
SEC24D, SEC31A, SEC31B, SEC61A2, SEC61G, SEC63, SECISBP2L, SEL1L, SEL1L3, SELE, SELENBP1, SELENOH, SELENOK, SELENOP, SELENOS, SELL, SELP, SELPLG, SEM1, SEMA4D, SENP1, SENP3, SENP5, SENP8, SEPHS1,
SEPSECS, SEPTIN1, SEPTIN11, SEPTIN2, SEPTIN6, SEPTIN9, SERBP1, SERGEF, SERINC1, SERINC5, SERP1, SERPINB1, SERPINB10, SERPINB8, SERPINI1, SERTAD2, SESN1, SESN2, SESTD1, SETBP1, SETD1A, SETD1B, SETD2, SETD3, SETD4,
SETD5, SETD7, SETDB1, SETDB2, SEZ6, SF1, SF3A3, SF3B1, SF3B2, SF3B3, SF3B5, SF3B6, SFMBT1, SFMBT2, SFPQ, SFR1, SFRP2, SFT2D2, SFTA2, SFTPB, SFXN1, SFXN4, SGK1, SGK3, SGMS1,
SGO1, SGTB, SH2B1, SH2B3, SH2D1A, SH2D7, SH3BGRL3, SH3BP2, SH3BP5, SH3BP5L, SH3GL1, SH3GLB1, SH3KBP1, SH3RF1, SH3RF3, SH3TC1, SH3TC2, SHARPIN, SHC4, SHFL, SHISAL2A, SHKBP1, SHLD1, SHLD2, SHLD3,
SHMT1, SHOC2, SHOX2, SHQ1, SHTN1, SIAH2, SIDT1, SIGIRR, SIK3, SIKE1, SIL1, SIM1, SIM2, SIMC1, SINHCAF, SIPA1L1, SIPA1L2, SIRAL2, SIRPG, SIRT1, SIRT2, SIRT3, SIRT4, SIRT6, SIVA1,
SIX6, SKA2, SKAP1, SKAP2, SKI, SKIDA1, SKP2, SLA, SLAIN1, SLAIN2, SLAMF1, SLAMF6, SLBP, SLC10A1, SLC10A7, SLC11A2, SLC12A3, SLC12A6, SLC14A2, SLC15A4, SLC16A1, SLC16A10, SLC16A6, SLC16A7, SLC17A5,
SLC17A7, SLC18A1, SLC18B1, SLC1A1, SLC1A4, SLC1A7, SLC20A2, SLC22A3, SLC23A3, SLC24A1, SLC24A2, SLC25A11, SLC25A13, SLC25A15, SLC25A25, SLC25A26, SLC25A28, SLC25A30, SLC25A36, SLC25A4, SLC25A40, SLC25A46, SLC26A3, SLC26A4, SLC26A8,
SLC26A9, SLC27A4, SLC27A5, SLC28A3, SLC29A1, SLC29A3, SLC2A1, SLC2A14, SLC2A3, SLC2A7, SLC30A10, SLC30A4, SLC30A5, SLC30A7, SLC31A1, SLC33A1, SLC35A1, SLC35A2, SLC35A3, SLC35B1, SLC35B2, SLC35B3, SLC35C1, SLC35D1, SLC35D4,
SLC35F2, SLC35F3, SLC35G3, SLC37A1, SLC37A3, SLC38A1, SLC38A11, SLC38A2, SLC38A6, SLC38A9, SLC39A10, SLC39A11, SLC39A13, SLC39A14, SLC39A6, SLC39A7, SLC3A2, SLC41A1, SLC41A3, SLC43A1, SLC44A1, SLC44A4, SLC45A4, SLC49A4, SLC4A10,
SLC4A1AP, SLC4A4, SLC4A5, SLC4A7, SLC4A8, SLC4A9, SLC52A1, SLC5A12, SLC5A6, SLC60A1, SLC6A15, SLC6A6, SLC71A1, SLC7A11, SLC7A6, SLC7A8, SLC9A6, SLC9A7, SLC9A9, SLC9B2, SLCO3A1, SLFN12L, SLFN13, SLFN14, SLFN5,
SLIT1, SLITRK1, SLMAP, SLTM, SLX1A, SLX4IP, SLX9, SMAD2, SMAD3, SMAD4, SMAD7, SMAD9, SMAP1, SMAP2, SMARCA2, SMARCC1, SMARCD1, SMARCD2, SMC3, SMC4, SMC6, SMCHD1, SMCO1, SMCO2, SMG1,
SMG6, SMG7, SMG8, SMIM14, SMIM19, SMIM8, SMOX, SMPD2, SMPD3, SMPD4, SMTNL2, SMYD3, SNAP23, SNAP47, SNAPC1, SNAPC3, SNAPC5, SNAPIN, SND1, SNED1, SNF8, SNRK, SNRNP200, SNRNP27, SNRNP35,
SNRPA1, SNRPB, SNRPB2, SNRPD1, SNRPD3, SNRPE, SNTB1, SNTN, SNUPN, SNX1, SNX10, SNX11, SNX12, SNX15, SNX16, SNX18, SNX19, SNX20, SNX24, SNX25, SNX29, SNX3, SNX30, SNX32, SNX33,
SNX5, SNX6, SNX7, SNX9, SOAT1, SOCS2, SOD1, SOD2, SON, SORBS2, SORBS3, SORCS3, SORL1, SOS1, SOS2, SOX4, SOX5, SP100, SP110, SP140, SP140L, SP2, SP4, SP6, SPAAR,
SPACA5, SPAG1, SPAG16, SPAG5, SPAG6, SPAG8, SPAG9, SPAST, SPATA13, SPATA21, SPATA24, SPATA3, SPATA6, SPATA6L, SPATS2L, SPCS3, SPECC1, SPECC1L, SPEF2, SPEN, SPG11, SPG7, SPHK2, SPIDR, SPINK5,
SPIRE2, SPMIP2, SPOCK1, SPOCK2, SPON2, SPOP, SPOPL, SPPL2A, SPPL3, SPRED2, SPRING, SPRY1, SPSB3, SPTBN1, SPTBN5, SPTLC1, SPTLC2, SPTY2D1, SPZ1, SQLE, SQOR, SQSTM1, SRBD1, SRCAP, SREBF2,
SREK1, SREK1IP1, SRFBP1, SRGAP1, SRGAP2, SRGAP2C, SRGN, SRI, SRP19, SRPK1, SRPK2, SRPRA, SRRD, SRRM3, SRRT, SRSF1, SRSF11, SRSF12, SRSF2, SRSF3, SRSF4, SRSF5, SS18, SSB, SSBP1,
SSBP2, SSBP3, SSH2, SSRP1, SSU72, ST3GAL1, ST3GAL2, ST3GAL5, ST6GAL1, ST6GALNAC3, ST7, ST7L, ST8SIA1, ST8SIA4, ST8SIA6, STAG1, STAG2, STAM, STAMBPL1, STAP1, STAP2, STARD10, STARD13, STARD3NL, STAT1,
STAT2, STAT3, STAT4, STAT5A, STAT5B, STAT6, STAU1, STAU2, STBD1, STEAP1, STEAP2, STEEP1, STIM1, STIM2, STIP1, STK11, STK17A, STK17B, STK24, STK26, STK3, STK35, STK36, STK38, STK38L,
STK39, STK4, STKLD1, STMN3, STMP1, STN1, STOML1, STOML2, STON1, STPG2, STPG4, STRADB, STRIP2, STRN, STRN3, STS, STT3A, STT3B, STUM, STX10, STX11, STX16, STX16-NPEPL1, STX18, STX19,
STX3, STX5, STX6, STX7, STX8, STXBP4, STXBP5, STXBP5L, STYXL2, SUCLG2, SUCO, SUGCT, SUGT1, SULF1, SULT1A3, SULT1A4, SULT1B1, SUMO4, SUN1, SUN2, SUPT3H, SUPT4H1, SUPT5H, SUPT7L, SUPV3L1,
SURF1, SURF2, SURF4, SUSD1, SUV39H1, SV2A, SV2C, SVIL, SVIP, SVOPL, SWAP70, SWT1, SYDE2, SYNE1, SYNE2, SYNGAP1, SYNJ2, SYNJ2BP, SYNJ2BP-COX16, SYNRG, SYPL1, SYT7, SYTL1, SYTL2, SYTL3,
SYVN1, SZRD1, TAB1, TAB2, TACC1, TACC3, TACO1, TADA1, TAF1, TAF10, TAF13, TAF15, TAF1C, TAF3, TAF5L, TAF6, TAF6L, TAF8, TAFA1, TAFA2, TAGAP, TAGLN2, TAMM41, TANC1, TANGO6,
TANK, TAOK3, TAP1, TAP2, TAPBPL, TAPT1, TARBP1, TARBP2, TARP, TARS3, TAS2R14, TAS2R4, TAS2R5, TASL, TATDN2, TATDN3, TAX1BP1, TBC1D1, TBC1D10A, TBC1D10C, TBC1D13, TBC1D14, TBC1D15, TBC1D17, TBC1D19,
TBC1D22A, TBC1D22B, TBC1D23, TBC1D25, TBC1D2B, TBC1D3, TBC1D32, TBC1D3B, TBC1D3C, TBC1D3F, TBC1D4, TBC1D5, TBC1D8, TBC1D9, TBCA, TBCB, TBCD, TBCEL, TBCK, TBK1, TBL1X, TBL1XR1, TBL3, TBP, TBPL1,
TBX19, TBXAS1, TC2N, TCAF1, TCAF2, TCEANC2, TCF12, TCF20, TCF3, TCF4, TCF7, TCF7L2, TCHP, TCP11L1, TCP11L2, TDG, TDP1, TDP2, TDRD3, TDRD7, TEC, TEFM, TENM2, TENM3, TENT4B,
TENT5C, TEPSIN, TERB2, TESK1, TESK2, TESPA1, TET1, TET2, TEX14, TEX2, TEX264, TEX35, TEX38, TFAP4, TFB2M, TFCP2, TFDP2, TFG, TFPI, TFRC, TG, TGFB1, TGFBR1, TGFBR2, TGFBR3,
TGIF1, TGS1, THADA, THAP1, THAP12, THAP2, THAP3, THAP4, THAP5, THAP6, THAP9, THBS4, THEMIS, THOC1, THRA, THSD7A, THUMPD1, THYN1, TIA1, TIAM1, TIAM2, TICAM2, TIE1, TIFA, TIGD1,
TIGD2, TIGD6, TIGIT, TIMD4, TIMM10, TIMM17B, TIMM21, TIMM22, TIMM29, TIMM9, TIMMDC1, TINF2, TIPARP, TIPE1, TIPIN, TIPRL, TJP1, TJP2, TJP3, TK2, TLCD1, TLCD2, TLCD5, TLE1, TLE2,
TLE3, TLE4, TLE5, TLK1, TLN1, TLNRD1, TLR1, TLR10, TLR2, TLR6, TM2D1, TM2D2, TM2D3, TM7SF3, TM9SF2, TM9SF3, TMA16, TMBIM1, TMBIM4, TMBIM6, TMC5, TMC6, TMC8, TMCC2, TMCO1,
TMCO2, TMED5, TMED7, TMEM100, TMEM101, TMEM106A, TMEM106B, TMEM107, TMEM116, TMEM123, TMEM126B, TMEM127, TMEM128, TMEM129, TMEM130, TMEM131, TMEM131L, TMEM132C, TMEM134, TMEM135, TMEM140, TMEM14B, TMEM154, TMEM156, TMEM167A,
TMEM167B, TMEM168, TMEM169, TMEM17, TMEM170A, TMEM174, TMEM179B, TMEM181, TMEM184A, TMEM184B, TMEM187, TMEM192, TMEM204, TMEM207, TMEM217, TMEM220, TMEM222, TMEM223, TMEM230, TMEM232, TMEM237, TMEM242, TMEM243, TMEM244, TMEM245,
TMEM247, TMEM248, TMEM255A, TMEM260, TMEM267, TMEM268, TMEM41A, TMEM42, TMEM50A, TMEM50B, TMEM52B, TMEM59, TMEM60, TMEM63A, TMEM64, TMEM65, TMEM68, TMEM69, TMEM70, TMEM71, TMEM88, TMEM8B, TMEM9B, TMF1, TMOD1,
TMOD2, TMPO, TMPRSS11D, TMPRSS11E, TMSB10, TMSB4X, TMX3, TMX4, TNF, TNFAIP1, TNFAIP3, TNFAIP8, TNFRSF10A, TNFRSF10B, TNFRSF10D, TNFRSF11A, TNFRSF13B, TNFRSF1A, TNFRSF1B, TNFRSF8, TNFSF10, TNFSF12, TNFSF13, TNFSF14, TNFSF4,
TNFSF8, TNIK, TNIP1, TNIP3, TNK2, TNKS2, TNNI3K, TNPO1, TNPO3, TNR, TNRC6B, TNS4, TNXB, TOB1, TOB2, TOE1, TOGARAM1, TOGARAM2, TOMM20L, TOMM34, TOMM40, TOMM5, TOP1, TOP2A, TOP3A,
TOP3B, TOPBP1, TOPORS, TOR1A, TOR1AIP1, TOX, TOX2, TOX4, TP53, TP53BP2, TP53INP1, TP63, TPCN2, TPK1, TPM1, TPM3, TPM4, TPMT, TPO, TPP2, TPRG1, TPRG1L, TPRKB, TPRN, TPT1,
TRA2A, TRA2B, TRABD, TRABD2A, TRADD, TRAF1, TRAF3, TRAF3IP2, TRAF3IP3, TRAF5, TRAF6, TRAFD1, TRAJ1, TRAJ31, TRAK1, TRAK2, TRAM1, TRANK1, TRAPPC10, TRAPPC13, TRAPPC14, TRAPPC4, TRAPPC6B, TRAPPC9, TRAT1,
TRAV21, TRAV26-1, TRBJ2-1, TRBJ2-2, TRBJ2-2P, TRBV5-1, TRDMT1, TREML2, TRERF1, TREX1, TRG, TRHDE, TRIB1, TRIB2, TRIM13, TRIM14, TRIM16, TRIM2, TRIM22, TRIM23, TRIM26, TRIM27, TRIM28, TRIM33, TRIM35,
TRIM38, TRIM41, TRIM47, TRIM5, TRIM52, TRIM56, TRIM59, TRIM69, TRIO, TRIOBP, TRIP11, TRIP12, TRIP4, TRMO, TRMT13, TRMT1L, TRMT2A, TRMT61B, TRPA1, TRPC4, TRPC4AP, TRPM3, TRPS1, TRRAP, TRUB1,
TRUB2, TSACC, TSC1, TSC22D2, TSC22D3, TSC22D4, TSEN15, TSEN54, TSFM, TSG101, TSGA10, TSHB, TSHR, TSHZ1, TSHZ2, TSLIG1, TSLIG3A, TSLIG3B, TSLIG3C, TSN, TSNAX, TSPAN10, TSPAN14, TSPAN2, TSPAN32,
TSPAN33, TSPAN5, TSPEAR, TSPOAP1, TSSC4, TSTD1, TTC13, TTC14, TTC19, TTC21B, TTC32, TTC39B, TTC39C, TTC4, TTC7A, TTC9, TTC9C, TTF1, TTF2, TTI2, TTK, TTLL12, TTN, TUBA1A, TUBB,
TUBD1, TUBG1, TUBG2, TUBGCP3, TUFM, TULP4, TUT1, TUT4, TUT7, TVP23B, TVP23C, TXK, TXLNB, TXN, TXNDC11, TXNDC12, TXNDC16, TXNDC9, TXNIP, TXNL1, TXNL4A, TXNRD1, TYMP, TYW1B, TYW5,
TZMP1, U2SURP, UACA, UBA3, UBA5, UBA52, UBA6, UBAC1, UBAC2, UBALD1, UBALD2, UBAP2L, UBASH3A, UBASH3B, UBB, UBC, UBE2A, UBE2B, UBE2D2, UBE2D3, UBE2E1, UBE2E3, UBE2F, UBE2F-SCLY, UBE2G1,
UBE2H, UBE2I, UBE2J1, UBE2K, UBE2R2, UBE2W, UBE3A, UBE4B, UBL3, UBL7, UBOX5, UBP1, UBQLN1, UBQLN2, UBR1, UBR2, UBR5, UBR7, UBTD2, UBTF, UBXN1, UBXN10, UBXN11, UBXN2A, UBXN2B,
UBXN6, UBXN7, UCHL3, UCHL5, UCKL1, UCP2, UCP3, UFC1, UFD1, UFL1, UFM1, UFSP2, UGCG, UGP2, UHRF2, ULK3, ULK4, UMAD1, UMODL1, UNC45A, UNC50, UNC5C, UNC5D, UNC79, UNK,
UPF3B, UPP1, UPP2, UQCC1, UQCC3, UQCC4, UQCC6, UQCRQ, URB2, URM1, UROD, USE1, USO1, USP1, USP12, USP15, USP16, USP19, USP20, USP21, USP22, USP24, USP25, USP3, USP30,
USP32, USP34, USP35, USP36, USP37, USP38, USP39, USP4, USP42, USP44, USP45, USP46, USP49, USP54, USP7, USPL1, UST, UTP25, UTRN, UTS2B, UVRAG, UXS1, VAMP1, VAMP2, VAMP4,
VANGL2, VAPA, VAPB, VARS1, VARS2, VASP, VAV3, VCAM1, VCF2, VCL, VCP, VCPIP1, VDAC1, VDR, VEPH1, VGLL4, VHL, VIM, VIPR1, VIRMA, VKORC1, VMA12, VMA21, VMAC, VMP1,
VNN2, VNN3P, VOPP1, VPS11, VPS13B, VPS13C, VPS13D, VPS26B, VPS26C, VPS28, VPS36, VPS37B, VPS41, VPS45, VPS50, VPS51, VPS52, VPS54, VPS72, VPS8, VRK1, VRK2, VRK3, VSIG4, VSX1,
VTA1, VTI1A, VWA8, VWF, VXN, WAPL, WAS, WASF1, WASF2, WASHC3, WASHC4, WASHC5, WASL, WBP1L, WBP2, WDFY1, WDFY2, WDFY4, WDPCP, WDR11, WDR12, WDR13, WDR20, WDR24, WDR25,
WDR26, WDR31, WDR33, WDR35, WDR36, WDR37, WDR44, WDR45, WDR46, WDR48, WDR53, WDR5B, WDR7, WDR70, WDR74, WDR75, WDR77, WDR81, WDR82, WDR83, WDR83OS, WDR89, WDSUB1, WEE1, WHAMM,
WHRN, WIPF1, WIPI1, WIZ, WLS, WNK1, WNT10A, WRAP53, WRN, WSB1, WTAP, WWC3, WWOX, WWP1, XAB2, XBP1, XDH, XPC, XPO1, XPO6, XPO7, XPOT, XPR1, XRCC4, XRCC5,
XRN2, XTBD1, XYLT1, YAE1, YAF2, YAP1, YARS1, YBEY, YBX1, YBX3, YDJC, YES1, YIPF1, YIPF2, YIPF3, YIPF4, YIPF5, YJU2, YJU2B, YKT6, YME1L1, YOD1, YPEL1, YPEL2, YPEL3,
YPEL5, YTHDC1, YTHDF2, YTHDF3, YWHAB, YWHAE, YWHAG, YWHAQ, YWHAZ, YY1, ZAP70, ZBED2, ZBED6, ZBED8L, ZBP1, ZBTB1, ZBTB10, ZBTB11, ZBTB12, ZBTB16, ZBTB17, ZBTB18, ZBTB2, ZBTB20, ZBTB21,
ZBTB25, ZBTB26, ZBTB3, ZBTB32, ZBTB33, ZBTB35, ZBTB38, ZBTB40, ZBTB41, ZBTB45, ZBTB5, ZC2HC1C, ZC3H10, ZC3H11A, ZC3H12D, ZC3H13, ZC3H3, ZC3H4, ZC3H6, ZC3H7A, ZC3HAV1, ZC3HAV1L, ZC3HC1, ZCCHC14, ZCCHC2,
ZCCHC3, ZCCHC4, ZCCHC7, ZDHHC14, ZDHHC19, ZDHHC2, ZDHHC20, ZDHHC23, ZDHHC5, ZEB1, ZEB2, ZER1, ZFAND3, ZFAND4, ZFAND5, ZFAND6, ZFC3H1, ZFP36, ZFP36L1, ZFP36L2, ZFP64, ZFP91, ZFPM2, ZFX, ZFYVE1,
ZFYVE28, ZFYVE9, ZGPAT, ZGRF1, ZIC2, ZKSCAN2, ZKSCAN3, ZKSCAN4, ZKSCAN8, ZMAT1, ZMAT3, ZMIZ1, ZMPSTE24, ZMYM4, ZMYM5, ZMYM6, ZMYND8, ZNF101, ZNF106, ZNF141, ZNF142, ZNF143, ZNF148, ZNF160, ZNF165,
ZNF180, ZNF181, ZNF184, ZNF202, ZNF205, ZNF207, ZNF212, ZNF217, ZNF219, ZNF226, ZNF23, ZNF250, ZNF251, ZNF254, ZNF256, ZNF263, ZNF266, ZNF267, ZNF274, ZNF280C, ZNF280D, ZNF292, ZNF30, ZNF318, ZNF326,
ZNF341, ZNF345, ZNF358, ZNF365, ZNF367, ZNF384, ZNF391, ZNF394, ZNF397, ZNF407, ZNF408, ZNF436, ZNF438, ZNF445, ZNF451, ZNF461, ZNF473, ZNF48, ZNF487, ZNF513, ZNF516, ZNF516-DT, ZNF518A, ZNF524, ZNF544,
ZNF564, ZNF569, ZNF570, ZNF575, ZNF579, ZNF580, ZNF581, ZNF587, ZNF587B, ZNF592, ZNF596, ZNF608, ZNF609, ZNF619, ZNF622, ZNF623, ZNF638, ZNF644, ZNF646, ZNF652, ZNF654, ZNF655, ZNF658, ZNF668, ZNF687,
ZNF696, ZNF704, ZNF705A, ZNF706, ZNF709, ZNF710, ZNF718, ZNF740, ZNF746, ZNF764, ZNF770, ZNF774, ZNF783, ZNF785, ZNF787, ZNF789, ZNF790, ZNF792, ZNF80, ZNF805, ZNF821, ZNF827, ZNF831, ZNF846, ZNF852,
ZNF860, ZNF865, ZNF875, ZNF879, ZNG1A, ZNG1B, ZNG1C, ZNG1E, ZNG1F, ZNHIT3, ZNRD2, ZNRF2, ZNRF3, ZPBP2, ZPLD1, ZPR1, ZRANB2, ZSCAN10, ZSCAN12, ZSCAN16, ZSCAN25, ZSCAN26, ZSWIM5, ZSWIM6, ZSWIM7,
ZW10, ZWILCH, ZZEF1, ZZZ3
